# X-linked Aarskog syndrome

Organism: Danio rerio
Source: Alliance of Genome Resources disease annotations
Evidence codes: IEA electronic annotation

A syndromic X-linked intellectual disability affects a person's height, muscles, skeleton, genitals, and appearance of the face.

Associated genes (4):
- fgd (faciogenital dysplasia): implicated via orthology, IEA based on exc-5 (Cel)
- fgd1 (FYVE, RhoGEF and PH domain containing 1): implicated via orthology, IEA based on FGD1 (Hsa), exc-5 (Cel)
- fgd4a (FYVE, RhoGEF and PH domain containing 4a): implicated via orthology, IEA based on exc-5 (Cel)
- fgd4b (FYVE, RhoGEF and PH domain containing 4b): implicated via orthology, IEA based on exc-5 (Cel)

Identifier: DOID:6683
Synonyms: Greig's syndrome
Parent terms: is a syndromic X-linked intellectual disability; is a X-linked recessive disease; is a Aarskog syndrome
